Organism: Canis lupus familiaris
Source: Gene Ontology annotations
Aspect: biological process
Evidence codes: IBA biological aspect of ancestor; IEA electronic annotation

Genes annotated directly (2):
- ABL1 (ABL proto-oncogene 1, non-receptor tyrosine kinase): involved in, IEA
- DOCK8 (dedicator of cytokinesis 8): involved in, IBA; IEA

GO term: positive regulation of establishment of T cell polarity
Any process that activates or increases the frequency, rate or extent of establishment of T cell polarity.
Identifier: GO:1903905
Synonyms: positive regulation of establishment of T lymphocyte polarity; positive regulation of establishment of T-cell polarity; positive regulation of establishment of T-lymphocyte polarity; positive regulation of T cell polarization; positive regulation of T lymphocyte polarization; positive regulation of T-cell polarization
Parent terms: is a positive regulation of T cell activation; is a regulation of establishment of T cell polarity
Regulates: positively regulates establishment of T cell polarity
